Organism: Homo sapiens
Source: miEAA, GO Annotations mature

microRNAs (1):
- hsa-miR-132-5p

microRNA set: fatty acid homeostasis (GO:0055089)
